organelle inner membrane
Homo sapiens, Harmonizome dataset GO Cellular Component Annotations 2015

The inner, i.e. lumen-facing, lipid bilayer of an organelle envelope; usually highly selective to most ions and metabolites. (Gene Ontology, GO_0019866)

Link: http://amigo.geneontology.org/amigo/term/GO:0019866
Set type: cellular component

Genes (444):
MRPS35, MGST1, TIMM17B, UQCRQ, MYOC, MRPL13, ALDH3A2, MDH2, MRPS27, TIMM8A, DPY19L2, COX8A, SLC25A39, STOML2, MRPL35, COX4I1, KGD4, MRPL33, SLC25A10, SLC25A11, IMMT, MRPS16, MATR3, ATP5F1C, BDH1,
SFXN5, NDUFAF3, TOMM22, MRPL11, PTCD3, MT-CO3, NDUFB2, MRPS11, SLC25A18, COQ4, MPC2, CRLS1, UQCC3, UQCRH, NDUFA8, THEM4, AFG3L2, PSEN1, SDHD, HIGD2A, UQCRC1, GSTK1, MRPS31, NDUFV3, SLC25A42,
SUN5, NDUFB4, MRPS33, SLC25A21, MRPL49, MPC1, GUF1, SLC25A48, SHMT2, MRPL15, LETM1, FECH, SLC25A43, MRPS25, MRPL43, NDUFA9, MRPS22, TIMM13, MTARC1, MRPL9, NRM, MRPL3, RDH13, SLC25A41, DNAJC11,
OMA1, SCO1, MRPL34, MT-ND3, UCP1, SLC25A1, MTG1, LGALS3, NDUFB3, SIGMAR1, UQCR10, TOR1AIP1, MRPL4, ERAL1, PLA2G4A, EFHD1, NDUFV1, NDUFA3, UNC50, PMPCB, MRPS7, MPC1L, ROMO1, ACADVL, NDUFB6,
NDUFB9, GHRHR, CBX3, APEX2, SLC25A22, TIMM23, OTC, MRPL42, MRPL18, NDUFC2, MRPS23, FAHD1, MRPL23, ATP5PF, NDUFS8, SLC25A3, MT-ND4, MRPS24, CHCHD1, MRPL19, GHITM, SLC25A32, CYP11B2, NDUFA1, COX15,
TYMS, SOD2, DNAJC19, SLC25A51, CLPX, COQ7, MRPL44, DPY19L1, LMNB1, NDUFA2, NEU4, COX5B, MRPL36, SLC25A45, NDUFS6, SLC25A28, SLC25A20, HMGCS2, NDUFA11, COXFA4, HADHA, FAM169A, MT-CO1, SRC, SQOR,
PGS1, MCCC1, MRPS30, SAMM50, VDAC1, HSD3B1, MRPL48, ERN1, ATP5PD, TIMM9, MICOS10, SLC25A38, SPNS1, ABCD3, CYB5R3, MRPS6, ABCA12, MRPS5, COX6C, PRODH, SLC25A46, MT-ATP8, SLC25A26, UCP2, HADH,
MAOB, MRPL1, GPAM, MPV17, GPD2, HMGCL, ECI1, CYP11B1, TIMM22, MRPL30, UQCRB, ITPR1, MRPL51, LDHD, RSAD2, ABCB10, MRPS12, MRPL46, PMPCA, CDS2, SFXN2, MTHFD2L, LETM2, MRPL55, MRPL50,
L2HGDH, DMAC2L, SLC25A24, UQCR11, ACAA2, SUCLG1, YME1L1, SLC25A30, MRPL32, CABS1, HADHB, SLC25A19, ATP5F1D, TMEM70, OCIAD2, CPT2, GCDH, CYC1, STAT3, COX8C, COX7B, KCNH1, NDUFS3, MRPL22, AIFM1,
MT-CYB, CNP, MRPL28, TIMM17A, NDUFAB1, COX7A2L, MRPS14, MTG2, MRPL27, DHFR2, CYP24A1, MRPL17, TIMM44, MRPL39, HCCS, ATP11B, TK2, MRPL2, MCU, NDUFB11, ATAD3A, SMAD3, LRPPRC, MRPS34, MRPL41,
LMNB2, DNAJC15, CKMT2, COQ10B, CPOX, NDUFS1, PSEN2, MRPL40, ALAS2, NME4, NNT, MRPL37, KMO, MRPS21, PRODH2, NDUFC2-KCTD14, MRPL20, CSDE1, TST, RPS3, DAP3, NDUFA10, SLC25A37, NIPSNAP1, SLC9B2,
PHB2, NDUFB8, ABCB7, HIGD1A, PINK1, OPA1, MRPL21, MICU1, MT-ND2, SLC25A33, IFI27, TTC19, TIMM10B, SFXN4, MT-ND6, SLC25A16, ZMPSTE24, UQCC1, MRPS18C, UQCRC2, MRS2, MRPL14, MT-ND5, MT-ATP6, COQ10A,
SDHA, MRPL58, MRPL38, MRPL53, MRPL47, SLC3A1, TAFAZZIN, CPT1A, ATP5MG, TIMM10, ACSL5, CYCS, MRPS18A, SLC25A4, MRPS9, SLC25A31, EXOG, SLC25A44, MRPS17, TIMM8B, DPY19L3, MRPL12, AURKAIP1, SLC25A40, PHB1,
HERC2, NDUFC1, ACAT1, NPAP1, CPS1, SLC25A13, SLC25A52, ABCA8, APOOL, NDUFAF6, TMPO, CYP27A1, NDUFA12, MTARC2, SLC25A14, PC, BCL2L1, SLC25A5, TRAP1, PDK4, HSD17B10, SLC25A2, COX10, NDUFB1, LRRK2,
SLC25A35, CHCHD3, DHRS1, SLC25A47, NDUFA13, HSPD1, NDUFA5, SLC25A36, IMMP1L, COX11, SDHB, UCP3, AK2, NDUFB10, UQCRFS1, PARL, RNF13, ALDH18A1, COQ2, DPY19L4, SLC25A12, MRPL10, ATP5PB, MTCH1, COX7C,
SIRT1, GATM, SDHC, HSD3B2, MRPS18B, MRPL54, SLC25A34, ABCB8, MT-CO2, MPST, SLC25A29, NDUFS7, VDAC2, MT-ND1, COX6B1, FPGS, NDUFA6, ATP5PO, SLC25A27, MT-ND4L, MRPL52, MRPS26, ATP5MC1, MRPL16, DHODH,
SLC25A6, ATAD3B, SLC25A23, NDUFS2, MTCH2, SCO2, ATP5ME, MRPS28, NDUFV2, GRPEL2, SLC25A53, COX5A, SLC25A25, MRPS10, NDUFS5, GOT2, TMEM201, TMEM126A, NDUFB7, SFXN1, SMAD1, ATP5F1A, MRPL24, ATP1B4, MTFP1,
CHDH, ATP5MF, CHCHD6, LEMD3, COX6A1, EMD, NDUFA7, NDUFB5, MRPS15, NDUFS4, IDH2, SLC25A15, POLG, TIMM50, FGR, MPV17L2, CRAT, UQCC2, AIFM3
